Gene set: SOX21-AS1
Species: Homo sapiens
Database: Enrichr library lncHUB lncRNA Co-Expression
Set type: genes whose expression correlates most with the named gene across public RNA-seq samples
Resource: https://amp.pharm.mssm.edu/lnchub/

Genes (100):
- FXYD6 (FXYD domain containing ion transport regulator 6)
- PCDHGA9 (protocadherin gamma subfamily A, 9)
- CADM4 (cell adhesion molecule 4)
- PCDHGC4 (protocadherin gamma subfamily C, 4)
- MAP2 (microtubule associated protein 2)
- PCDHGB7 (protocadherin gamma subfamily B, 7)
- PMP2 (peripheral myelin protein 2)
- PHLPP1 (PH domain and leucine rich repeat protein phosphatase 1)
- MTSS2 (MTSS I-BAR domain containing 2)
- PCDHGA6 (protocadherin gamma subfamily A, 6)
- GRIA4 (glutamate ionotropic receptor AMPA type subunit 4)
- GAREM2 (GRB2 associated regulator of MAPK1 subtype 2)
- BCAN (brevican)
- SYT11 (synaptotagmin 11)
- ATP1B2 (ATPase Na+/K+ transporting subunit beta 2)
- PCDHGA11 (protocadherin gamma subfamily A, 11)
- PCDHGA7 (protocadherin gamma subfamily A, 7)
- CDH10 (cadherin 10)
- DCLK2 (doublecortin like kinase 2)
- KIF1B (kinesin family member 1B)
- MARCKS (myristoylated alanine rich protein kinase C substrate)
- ASIC1 (acid sensing ion channel subunit 1)
- CDH20 (cadherin 20)
- CASTOR3P (CASTOR family member 3, pseudogene)
- PPP2R2B (protein phosphatase 2 regulatory subunit Bbeta)
- PCDHGB6 (protocadherin gamma subfamily B, 6)
- TRIM9 (tripartite motif containing 9)
- PCDHGA4 (protocadherin gamma subfamily A, 4)
- NRCAM (neuronal cell adhesion molecule)
- FUT9 (fucosyltransferase 9)
- TCF12 (transcription factor 12)
- RFX4 (regulatory factor X4)
- JAKMIP2 (janus kinase and microtubule interacting protein 2)
- GRIA3 (glutamate ionotropic receptor AMPA type subunit 3)
- OLIG1 (oligodendrocyte transcription factor 1)
- PCDHGA2 (protocadherin gamma subfamily A, 2)
- RND2 (Rho family GTPase 2)
- SCD5 (stearoyl-CoA desaturase 5)
- LUZP2 (leucine zipper protein 2)
- NLGN2 (neuroligin 2)
- PCDHGA1 (protocadherin gamma subfamily A, 1)
- GALNT13 (polypeptide N-acetylgalactosaminyltransferase 13)
- RGMA (repulsive guidance molecule BMP co-receptor a)
- HEY1 (hes related family bHLH transcription factor with YRPW motif 1)
- GPM6A (glycoprotein M6A)
- RFTN2 (raftlin family member 2)
- TTYH1 (tweety family member 1)
- CADM2 (cell adhesion molecule 2)
- AMER2 (APC membrane recruitment protein 2)
- ADGRL3 (adhesion G protein-coupled receptor L3)
- LRRC8A (leucine rich repeat containing 8 VRAC subunit A)
- NIM1K (NIM1 serine/threonine protein kinase)
- NTRK2 (neurotrophic receptor tyrosine kinase 2)
- MIR9-1HG (MIR9-1 host gene)
- ARHGEF4 (Rho guanine nucleotide exchange factor 4)
- GFAP (glial fibrillary acidic protein)
- RAP2A (RAP2A, member of RAS oncogene family)
- SOX2 (SRY-box transcription factor 2)
- PCDHGC3 (protocadherin gamma subfamily C, 3)
- NDRG2 (NDRG family member 2)
- APC2 (APC regulator of Wnt signaling pathway 2)
- HEPACAM (hepatic and glial cell adhesion molecule)
- OLIG2 (oligodendrocyte transcription factor 2)
- CRB1 (crumbs cell polarity complex component 1)
- SOX8 (SRY-box transcription factor 8)
- NLGN3 (neuroligin 3)
- PCDHGA5 (protocadherin gamma subfamily A, 5)
- SNN (stannin)
- PCDHGB5 (protocadherin gamma subfamily B, 5)
- PCDHGB3 (protocadherin gamma subfamily B, 3)
- PCDHGB1 (protocadherin gamma subfamily B, 1)
- PCDHGA12 (protocadherin gamma subfamily A, 12)
- APBA2 (amyloid beta precursor protein binding family A member 2)
- KCNJ10 (potassium inwardly rectifying channel subfamily J member 10)
- CACNG7 (calcium voltage-gated channel auxiliary subunit gamma 7)
- PEA15 (proliferation and apoptosis adaptor protein 15)
- FEZ1 (fasciculation and elongation protein zeta 1)
- PCDHGA3 (protocadherin gamma subfamily A, 3)
- PCDHGB2 (protocadherin gamma subfamily B, 2)
- FAM181B (family with sequence similarity 181 member B)
- LSAMP (limbic system associated membrane protein)
- CTNND2 (catenin delta 2)
- PCDHGA8 (protocadherin gamma subfamily A, 8)
- PCDHGB4 (protocadherin gamma subfamily B, 4)
- LRRTM3 (leucine rich repeat transmembrane neuronal 3)
- FMN2 (formin 2)
- GPM6B (glycoprotein M6B)
- PCDHGC5 (protocadherin gamma subfamily C, 5)
- PHYHIPL (phytanoyl-CoA 2-hydroxylase interacting protein like)
- DNER (delta/notch like EGF repeat containing)
- HEPN1 (hepatocellular carcinoma, down-regulated 1)
- GRIK4 (glutamate ionotropic receptor kainate type subunit 4)
- QKI (QKI, KH domain containing RNA binding)
- ASTN1 (astrotactin 1)
- SOX21 (SRY-box transcription factor 21)
- PCDHGA10 (protocadherin gamma subfamily A, 10)
- PCYT1B (phosphate cytidylyltransferase 1B, choline)
- NCAM1 (neural cell adhesion molecule 1)
- BAALC (BAALC binder of MAP3K1 and KLF4)
- DSCAM (DS cell adhesion molecule)
